Compound: 1-aminobenzotriazole
Species: Homo sapiens
Database: DSigDB
Evidence: ChEMBL activity

Targets (2):
- CYP3A4 (cytochrome P450 family 3 subfamily A member 4): AC50 6309.57 nM; Potency 6309.6 nM
- CYP1A2 (cytochrome P450 family 1 subfamily A member 2): AC50 12589.2 nM
